FYPO:0010043
Schizosaccharomyces pombe, PomBase single-locus phenotype annotations

Identifier: FYPO:0010043

Genes whose perturbation gives this phenotype (3):
- lcf1 (long-chain-fatty-acid-CoA ligase Lcf1): lcf1+ (wild_type, Overexpression, cell growth assay) PMID:40424131
- lcf2 (long-chain-fatty-acid-CoA ligase): lcf2+ (wild_type, Overexpression, cell growth assay) PMID:40424131
- ole1 (acyl-coA desaturase): ole1+ (wild_type, Knockdown, cell growth assay) PMID:40424131
